Organism: Homo sapiens
Source: DSigDB
Evidence: kinase inhibitor profiling, Roche panel

Targets (1):
- PRKX (protein kinase cAMP-dependent X-linked catalytic subunit): Ki 1.58489 nM

Compound: Kinome_1338
